microRNA set: ZNF800
Species: Homo sapiens
Database: miEAA, NPInter mature

microRNAs (122):
- hsa-miR-101-3p
- hsa-miR-103a-2-5p
- hsa-miR-106a-3p
- hsa-miR-106b-3p
- hsa-miR-1180-3p
- hsa-miR-1251-5p
- hsa-miR-126-3p
- hsa-miR-1264
- hsa-miR-1276
- hsa-miR-128-3p
- hsa-miR-129-5p
- hsa-miR-130a-3p
- hsa-miR-130b-3p
- hsa-miR-132-3p
- hsa-miR-139-3p
- hsa-miR-144-3p
- hsa-miR-148a-3p
- hsa-miR-148b-3p
- hsa-miR-152-3p
- hsa-miR-154-3p
- hsa-miR-15b-3p
- hsa-miR-16-2-3p
- hsa-miR-181a-3p
- hsa-miR-181b-3p
- hsa-miR-181b-5p
- hsa-miR-181c-3p
- hsa-miR-181d-5p
- hsa-miR-185-3p
- hsa-miR-195-3p
- hsa-miR-196b-3p
- hsa-miR-19a-3p
- hsa-miR-19b-1-5p
- hsa-miR-20b-3p
- hsa-miR-21-3p
- hsa-miR-212-3p
- hsa-miR-216a-3p
- hsa-miR-27a-3p
- hsa-miR-27b-3p
- hsa-miR-28-3p
- hsa-miR-299-3p
- hsa-miR-29a-3p
- hsa-miR-29b-1-5p
- hsa-miR-29b-2-5p
- hsa-miR-301a-3p
- hsa-miR-301b-3p
- hsa-miR-3065-3p
- hsa-miR-3120-3p
- hsa-miR-3143
- hsa-miR-3160-3p
- hsa-miR-3167
- hsa-miR-3180-3p
- hsa-miR-3202
- hsa-miR-330-3p
- hsa-miR-335-3p
- hsa-miR-338-3p
- hsa-miR-33a-3p
- hsa-miR-340-5p
- hsa-miR-3666
- hsa-miR-3681-3p
- hsa-miR-369-3p
- hsa-miR-374a-3p
- hsa-miR-374c-5p
- hsa-miR-377-3p
- hsa-miR-378a-5p
- hsa-miR-378b
- hsa-miR-378c
- hsa-miR-378d
- hsa-miR-378e
- hsa-miR-378f
- hsa-miR-378h
- hsa-miR-378i
- hsa-miR-422a
- hsa-miR-4262
- hsa-miR-4272
- hsa-miR-4295
- hsa-miR-4307
- hsa-miR-4320
- hsa-miR-433-3p
- hsa-miR-4458
- hsa-miR-452-3p
- hsa-miR-454-3p
- hsa-miR-4676-3p
- hsa-miR-485-3p
- hsa-miR-487a-3p
- hsa-miR-488-3p
- hsa-miR-493-3p
- hsa-miR-493-5p
- hsa-miR-494-3p
- hsa-miR-499a-3p
- hsa-miR-501-3p
- hsa-miR-513a-3p
- hsa-miR-518a-3p
- hsa-miR-519a-3p
- hsa-miR-519b-3p
- hsa-miR-519c-3p
- hsa-miR-519d-3p
- hsa-miR-526b-3p
- hsa-miR-527
- hsa-miR-543
- hsa-miR-545-3p
- hsa-miR-579-3p
- hsa-miR-582-3p
- hsa-miR-587
- hsa-miR-589-3p
- hsa-miR-590-3p
- hsa-miR-600
- hsa-miR-622
- hsa-miR-625-3p
- hsa-miR-629-3p
- hsa-miR-634
- hsa-miR-655-3p
- hsa-miR-665
- hsa-miR-6835-3p
- hsa-miR-6884-5p
- hsa-miR-7-2-3p
- hsa-miR-708-3p
- hsa-miR-744-3p
- hsa-miR-766-3p
- hsa-miR-885-3p
- hsa-miR-892c-3p
- hsa-miR-924
- hsa-miR-93-3p
